ZNF236 (Homo sapiens): relations recorded in curated interaction databases

ZNF236 interacts with APEX1 (BioGRID) [PMID 28986522]; ARHGAP24 (BioGRID) [PMID 36168627]; CLU (BIND) [PMID 15897878]; CNGB3 (BIND) [PMID 15897878]; EBAG9 (BIND) [PMID 15897878]; ENPP2 (BIND) [PMID 15897878]; EXT1 (BIND) [PMID 15897878]; FGFR1 (BIND) [PMID 15897878]; GTF2E2 (BIND) [PMID 15897878]; HERPUD1 (BIND) [PMID 15897878]; HEY1 (BIND) [PMID 15897878]; HNRNPL (BioGRID) [PMID 28611215]; KRR1 (BioGRID) [PMID 33961781]; MTUS1 (BIND) [PMID 15897878]; MYC (BIND) [PMID 15897878]; PBK (BIND) [PMID 15897878]; PENK (BIND) [PMID 15897878]; PRKAB2 (IntAct/BioGRID) [PMID 32296183]; PSCA (BIND) [PMID 15897878]; PVT1 (BIND) [PMID 15897878]; RRM2B (BIND) [PMID 15897878]; SCARA5 (BIND) [PMID 15897878]; STAR (BIND) [PMID 15897878]; TNFRSF10B (BIND) [PMID 15897878]; TOP3B (BioGRID) [PMID 35748872].
ZNF236 interacts with TP53INP1 (BIND) [PMID 15897878]; TRIM55 (BIND) [PMID 15897878]; VIRMA (BioGRID) [PMID 29507755]; ZFAT (BIND) [PMID 15897878].